Gene list: MP_ABNORMAL_EPIDIDYMIS_EPITHELIUM_MORPHOLOGY
Species: Mus musculus
Database: MSigDB 2026.2.Mm, Mammalian Phenotype Ontology
Description: any structural anomaly of the layer of secretory cells which lines the epididymis
Exact source: MP:0004933

Members (19):
Pdgfa Lhcgr Adam7 Cyp11a1 Mfge8 Manba Serpina5 Esr1 Trpv6 Gt(ROSA)26Sor Ephb6 Ros1 Inhba Bmp8a Fshr Brd4 Spag11a Lgr4 Pax8
